positive regulation of prostaglandin secretion (GO:0032308)
Homo sapiens, miEAA, GO Annotations indirect mature

microRNAs (7):
- hsa-miR-24-3p
- hsa-miR-106a-5p
- hsa-miR-21-5p
- hsa-miR-877-3p
- hsa-miR-204-5p
- hsa-miR-887-3p
- hsa-miR-335-5p
